Organism: Mus musculus
Source: miEAA, miRWalk Pathways mature

microRNAs (16):
- mmu-miR-124-3p
- mmu-miR-149-5p
- mmu-miR-15a-5p
- mmu-miR-17-5p
- mmu-miR-181a-5p
- mmu-miR-19b-3p
- mmu-miR-24-3p
- mmu-miR-301b-3p
- mmu-miR-30e-5p
- mmu-miR-324-3p
- mmu-miR-34b-5p
- mmu-miR-362-5p
- mmu-miR-425-5p
- mmu-miR-758-3p
- mmu-miR-7b-5p
- mmu-miR-9-5p

microRNA set: mmu00640 Propanoate metabolism
